# DNA replication origin binding

Organism: Candida parapsilosis CDC317
Source: Gene Ontology annotations
Aspect: molecular function
Evidence codes: IEA electronic annotation

Binding to a DNA replication origin, a unique DNA sequence of a replicon at which DNA replication is initiated and proceeds bidirectionally or unidirectionally.

Genes annotated directly (1):
- POL1 (DNA-directed DNA polymerase alpha catalytic subunit): enables, IEA

Identifier: GO:0003688
Parent terms: is a sequence-specific double-stranded DNA binding
